Curated gene-disease associations, Comparative Toxicogenomics Database
Organism: Homo sapiens

Salmonella Infections, Animal: CXCL8 (PMID 29421334); IFNG (PMID 16002714)
Sandhoff Disease: HEXB (OMIM 268800)
Sarcoglycanopathies: SGCA (OMIM 608099)
Sarcoma, Alveolar Soft Part: ASPSCR1 (OMIM 606243)
Sarcoma, Clear Cell: BCOR (PMID 26098867)
Sarcoma, Experimental: EPO (PMID 9743294)
Sarcoma, Kaposi: BPTF (OMIM 148000); IL6 (OMIM 148000)
Sarcopenia: SUPV3L1 (PMID 19145458)
Sarcosinemia: SARDH (OMIM 268900)
Scalp ear nipple syndrome: KCTD1 (OMIM 181270)
Scaphocephaly, Maxillary Retrusion, And Mental Retardation: FGFR2 (OMIM 609579)
Scapuloperoneal Myopathy, X-Linked Dominant: FHL1 (OMIM 300695)
Scapuloperoneal Syndrome, Neurogenic, Kaeser Type: DES (OMIM 181400)
Schimke immunoosseous dysplasia: SMARCAL1 (PMID 16237566)
Schindler Disease, Type I: NAGA (PMID 19683538, 2243144)
Schinzel-Giedion syndrome: SETBP1 (PMID 23222956, 23832012)
Schistosomiasis: PRDX1 (PMID 19041905); RASSF1 (PMID 23527093); TIMP3 (PMID 23527093)
Schistosomiasis mansoni: NOS2 (PMID 9673227); SOD1 (PMID 16564582); TLR9 (PMID 19797157)
Schizencephaly: COL4A1 (PMID 23225343)
Schizophrenia Spectrum and Other Psychotic Disorders: COMT (PMID 28195063)
Schizophrenia, Paranoid: DPYSL2 (PMID 17105906)
Schmid-Fraccaro syndrome: CECR (PMID 11693792)
Schneckenbecken dysplasia: SLC35D1 (OMIM 269250)
Schnitzler Syndrome: IL1RN (PMID 16096327)
Schopf-Schulz-Passarge Syndrome: WNT10A (OMIM 224750)
Schwannomatosis: LZTR1 (PMID 24362817); SMARCB1 (PMID 24362817)
Scleroatonic muscular dystrophy: COL12A1 (OMIM 616470); COL6A1 (OMIM 254090)
Scleroderma, Diffuse: TGFBR1 (PMID 27228633)
Scleroderma, Localized: CSF3 (PMID 15863969); LMNA (PMID 15726408); TNF (PMID 9843018)
Sclerosis: IL1RN (PMID 7637259)
Sclerosteosis: LRP4 (OMIM 614305); SOST (OMIM 269500)
Sclerotylosis: SMARCAD1 (OMIM 181600)
Scoliosis: DLL3 (PMID 17849441); NOTCH1 (PMID 17849441)
Scott Syndrome: ANO6 (OMIM 262890)
Scrapie: ATF6 (PMID 23349890); PRNP (PMID 11701772, 18717736, 19486493, 21533749); SOD1 (PMID 11701772)
SeSAME syndrome: KCNJ10 (OMIM 612780)
Sea-Blue Histiocyte Syndrome: APOE (PMID 11095479)
Sebaceous Gland Neoplasms: LEF1 (PMID 16565724)
Seborrhea-Like Dermatitis with Psoriasiform Elements: ZNF750 (OMIM 610227)
Seckel syndrome 1: ATR (OMIM 210600); CEP152 (PMID 21131973); PCNT (PMID 18157127)
